NEK4 (NIMA related kinase 4)
Homo sapiens, KEA3, PhosphoNetworks.rawKSI library

Content: substrates found on protein microarrays (PhosphoNetworks)

Substrates (40):
- HLCS (holocarboxylase synthetase)
- MYRF (myelin regulatory factor)
- PAGE4 (PAGE family member 4)
- SFMBT1 (Scm like with four mbt domains 1)
- NDUFB4 (NADH:ubiquinone oxidoreductase subunit B4)
- DDX39A (DExD-box helicase 39A)
- ZCCHC9 (zinc finger CCHC-type containing 9)
- CSNK2B (casein kinase 2 beta)
- DDX59 (DEAD-box helicase 59)
- DTX1 (deltex E3 ubiquitin ligase 1)
- HPCA (hippocalcin)
- CSTF2T (cleavage stimulation factor subunit 2 tau variant)
- BFAR (bifunctional apoptosis regulator)
- EXOSC7 (exosome component 7)
- MDM4 (MDM4 regulator of p53)
- ZNF597 (zinc finger protein 597)
- LRWD1 (leucine rich repeats and WD repeat domain containing 1)
- CSRP3 (cysteine and glycine rich protein 3)
- TEAD1 (TEA domain transcription factor 1)
- STK16 (serine/threonine kinase 16)
- ZNF410 (zinc finger protein 410)
- SOX10 (SRY-box transcription factor 10)
- ZCCHC8 (zinc finger CCHC-type containing 8)
- CNOT6 (CCR4-NOT transcription complex subunit 6)
- EYA2 (EYA transcriptional coactivator and phosphatase 2)
- GTF2B (general transcription factor IIB)
- DCLRE1B (DNA cross-link repair 1B)
- CPSF3 (cleavage and polyadenylation specific factor 3)
- MTA1 (metastasis associated 1)
- NOL7 (nucleolar protein 7)
- ZDHHC11 (zDHHC palmitoyltransferase 11)
- ONECUT1 (one cut homeobox 1)
- MXD1 (MAX dimerization protein 1)
- TWIST1 (twist family bHLH transcription factor 1)
- POGZ (pogo transposable element derived with ZNF domain)
- MRPL10 (mitochondrial ribosomal protein L10)
- DHX32 (DEAH-box helicase 32 (putative))
- ZNF496 (zinc finger protein 496)
- MED28 (mediator complex subunit 28)
- GADD45A (growth arrest and DNA damage inducible alpha)
